Organism: Canis lupus familiaris
Source: Gene Ontology annotations
Aspect: cellular component
Evidence codes: IBA biological aspect of ancestor; IEA electronic annotation

Genes annotated directly (3):
- ACHE (acetylcholinesterase): is active in, IEA | located in, IEA
- CHRND (cholinergic receptor nicotinic delta subunit): is active in, IEA | located in, IEA
- UTRN (utrophin): is active in, IBA

Genes annotated directly: located in, IEA (22):
- CHRNE (cholinergic receptor nicotinic epsilon subunit)
- CHRNG (cholinergic receptor nicotinic gamma subunit)
- COL4A5 (collagen type IV alpha 5 chain)
- DES (desmin)
- DLG1 (discs large MAGUK scaffold protein 1)
- DLG2 (discs large MAGUK scaffold protein 2)
- DLG4 (discs large MAGUK scaffold protein 4)
- HDAC4 (histone deacetylase 4)
- ITGB1 (integrin subunit beta 1)
- LOC483087 (disks large homolog 3-like)
- LRP4 (LDL receptor related protein 4)
- MUSK (muscle associated receptor tyrosine kinase)
- MYH9 (myosin heavy chain 9)
- PRKACA (protein kinase cAMP-activated catalytic subunit alpha)
- PRKAR1A (protein kinase cAMP-dependent type I regulatory subunit alpha)
- SLC8A3 (solute carrier family 8 member A3)
- SV2A (synaptic vesicle glycoprotein 2A)
- SYNGR1 (synaptogyrin 1)
- SYNGR2 (synaptogyrin 2)
- SYNGR4 (synaptogyrin 4)
- TRIP4 (thyroid hormone receptor interactor 4)
- UNC13B (unc-13 homolog B)

Genes annotated directly: is active in, IBA | located in, IEA (10):
- DLG3 (discs large MAGUK scaffold protein 3)
- FCHSD1 (FCH and double SH3 domains 1)
- FCHSD2 (FCH and double SH3 domains 2)
- PDZRN3 (PDZ domain containing ring finger 3)
- RAPSN (receptor associated protein of the synapse)
- SNTA1 (syntrophin alpha 1)
- SYNC (syncoilin, intermediate filament protein)
- SYNGR3 (synaptogyrin 3)
- UNC13A (unc-13 homolog A)
- UNC13C (unc-13 homolog C)

Genes annotated directly: is active in, IEA (16):
- A0A8I3NGQ0
- CD2AP (CD2 associated protein)
- CHRNB1 (cholinergic receptor nicotinic beta 1 subunit)
- CRKL (CRK like proto-oncogene, adaptor protein)
- DLGAP3 (DLG associated protein 3)
- DLGAP4 (DLG associated protein 4)
- DNAJC5 (DnaJ heat shock protein family (Hsp40) member C5)
- ERBB4 (erb-b2 receptor tyrosine kinase 4)
- ITGA3 (integrin subunit alpha 3)
- LAMA2 (laminin subunit alpha 2)
- LAMA4 (laminin subunit alpha 4)
- LAMB2 (laminin subunit beta 2)
- NEFL (neurofilament light chain)
- NGFR (nerve growth factor receptor)
- SARM1 (sterile alpha and TIR motif containing 1)
- STX1B (syntaxin 1B)

GO term: neuromuscular junction
The junction between the axon of a motor neuron and a muscle fiber. In response to the arrival of action potentials, the presynaptic button releases molecules of neurotransmitters into the synaptic cleft. These diffuse across the cleft and transmit the signal to the postsynaptic membrane of the muscle fiber, leading to a change in post-synaptic potential.
Identifier: GO:0031594
Parent terms: is a synapse
